Set: cytoplasmic translational initiation (GO:0002183)
Species: Caenorhabditis elegans
Database: WormEnrichr library GO Biological Process GeneRIF
Set type: genes linked to the term through PubMed papers that mention both

Genes (10):
- gld-1 (Female germline-specific tumor suppressor gld-1)
- ife-1 (Eukaryotic translation initiation factor 4E-1;eIF-4F 25 kDa subunit)
- ife-4 (Eukaryotic translation initiation factor 4E-4)
- ifet-1 (Translational repressor ifet-1)
- lin-41 (Protein lin-41)
- oma-1 (CCCH-type zinc finger protein oma-1)
- oma-2 (CCCH-type zinc finger protein oma-2)
- pab-1 (Polyadenylate-binding protein)
- pab-2 (Polyadenylate-binding protein)
- pal-1 (Homeobox protein pal-1)
